# response to xenobiotic stimulus

Organism: Homo sapiens
Source: miEAA, miRPathDB GO Biological process mature

microRNAs (7):
- hsa-miR-125a-5p
- hsa-miR-143-3p
- hsa-miR-146a-5p
- hsa-miR-223-3p
- hsa-miR-29a-3p
- hsa-miR-29b-3p
- hsa-miR-96-5p
